Organism: Homo sapiens
Source: GTRD 20.06
Method: at least one ChIP-seq meta-cluster of the factor in the promoter, -1000 to +100 bp from the transcription start site

Bound genes (751):
ABHD11, ABR, AC007686.3, AC009309.1, AC010735.2, AC010997.3, AC016773.1, AC016831.1, AC048341.2, AC073263.2, AC083843.2, AC083880.1, AC087289.2, AC093503.1, AC100793.2, AC103591.3, AC106028.2, AC110285.6, AC117394.2, AC137630.3, AC139149.1, AC139530.1, AC142472.1, ACOT11, ACP7,
ACSF3, ACTB, ACTG1, ADAMTS14, ADAP2, ADAT2, ADGRG6, ADM, AIG1, AL360012.1, AL450344.3, AL450992.1, AL596094.1, AL645608.1, AL645608.8, AL645941.1, AL691482.3, ALG5, ANKLE2, ANKRD10, ANKRD11, ANKRD40, ANXA11, ANXA2, ANXA3,
ANXA4, AP000769.2, AP1S3, AP3S1, APBB2, APIP, ARAP2, AREG, ARHGAP10, ARHGAP12, ARHGDIA, ARHGEF11, ARHGEF19, ARID2, ARIH1, ARL4A, ASAP1, ASNS, ATAD2, ATF3, ATF4, ATG10, ATG12, ATP13A3, ATP2A2,
B3GALT4, BAG6, BCL3, BCOR, BEND6, BHLHE40, BMP4, BOLA1, BRD2, BRWD1, C10orf95-AS1, C11orf68, C14orf93, C15orf61, C17orf75, C19orf48P, CALM1, CALM3, CALR, CANX, CAPN3, CARS2, CASC2, CASC3, CATSPER2P1,
CAV1, CBX3, CBX4, CCDC97, CCN1, CCNP, CD55, CDC42BPA, CDC73, CDCA7L, CDH22, CEBPA, CEBPA-DT, CEBPB-AS1, CELSR3, CEP95, CERS2, CFAP97, CFL1, CHCT1, CHD2, CHMP6, CHPF, CIC, CITED2,
CLDN6, CLEC4OP, CLK1, COMMD10, CORO1C, COX15, CPEB2, CPEB2-DT, CPNE7, CRELD1, CROCCP2, CRYZL1, CSRNP2, CTBP2, CTNNA1, CTNNA1-AS1, CTNNB1, CTSB, CTU2, CUTC, CUX1, CYB561, CYCS, CYP24A1, DDIT3,
DDOST, DDX19B, DDX5, DDX59, DECR1, DEK, DENND1A, DERL2, DKK1, DLGAP1-AS6, DLX4, DMGDH, DNAJB11, DNAJB2, DNAJB4, DNAJB9, DPY19L4, DRAP1, DST, DUSP16, DUSP28, DUSP4, DUSP8, DYNC1LI1, EDC4,
EEF1A1, EEF2, EEIG1, EGR1, EHD2, EIF2AK1, EIF4A1, EIF4A2, ELF3, ENO1, ENO1-AS1, ENO3, ENSG00000105889, ENSG00000159216, ENSG00000170919, ENSG00000177337, ENSG00000181222, ENSG00000186301, ENSG00000196295, ENSG00000197182, ENSG00000197912, ENSG00000200084, ENSG00000203761, ENSG00000215878, ENSG00000217801,
ENSG00000225727, ENSG00000228350, ENSG00000228393, ENSG00000229970, ENSG00000233058, ENSG00000233396, ENSG00000234678, ENSG00000236269, ENSG00000237753, ENSG00000238123, ENSG00000238290, ENSG00000244239, ENSG00000247844, ENSG00000248121, ENSG00000249673, ENSG00000253603, ENSG00000255198, ENSG00000255513, ENSG00000255568, ENSG00000258101, ENSG00000258539, ENSG00000260498, ENSG00000260742, ENSG00000261423, ENSG00000261427,
ENSG00000262001, ENSG00000263934, ENSG00000264545, ENSG00000266036, ENSG00000267475, ENSG00000272172, ENSG00000272524, ENSG00000272677, ENSG00000272933, ENSG00000275198, ENSG00000277108, ENSG00000278050, ENSG00000278144, ENSG00000278952, ENSG00000279539, ENSG00000279692, ENSG00000280129, ENSG00000281010, ENY2, EPN3, EREG, ERRFI1, ESYT2, EXD3, EXOSC4,
EXOSC6, EXTL3, F2RL1, FAM162A, FAM174C, FASN, FAT1, FBXL4, FBXL6, FGD6, FLOT1, FNDC3B, FOSL1, FOXK2, FOXO3, FRMD6, FRMD6-AS1, FUT8, G3BP1, GADD45A, GADD45B, GADD45GIP1, GALNT7-DT, GAPDH, GARS1,
GAS5, GATD1, GATD1-DT, GBA1, GCH1, GCLC, GDI2, GEM, GEMIN7, GLG1, GLI2, GLUD1, GORASP2, GPRC5A, GPX4, GSE1, GSK3A, GTF2IRD2B, GULP1, GZF1, H1-10, H2AC17, H2AC6, H2AZ2, H2AZ2-DT,
H2BC12, H2BC17, H2BC26, H2BC5, H3-3B, H3C12, H4C1, HERPUD1, HES1, HLA-DMA, HM13-AS1, HMGA1, HMGA2, HMGCS1, HNRNPAB, HNRNPD, HNRNPF, HNRNPH1, HNRNPU, HOXA10, HOXA9, HP1BP3, HRK, HSD17B12, HSD17B7,
HSD17B7P2, HSP90B1, HSPA1B, HSPA5, HSPA5-DT, HSPA8, HSPA9, HSPD1, HSPE1, HSPE1-MOB4, HYOU1, ICA1, ID3, IER5, IER5L, IGF2BP3, IMMT, IMPACT, IMPDH2, ING1, INTS1, INTS6, INTS6-AS1, IQANK1, IQCH-AS1,
IRAG1-AS1, IRF2BP2, IRS1, ISL2, ITGA3, ITGB4, ITPRID2, ITPRIPL2, ITSN1, JAK1, JMY, JRK, KAZALD1, KAZALD1-DT, KBTBD2, KCNAB2, KIF23, KIF23-AS1, KLF2, KLF2-DT, KLF4, KLF7, KMT2A, KMT2E, KRCC1,
KRT18, KRT23, KRTAP5-AS1, LARP1B, LDHA, LDLR, LGALS1, LINC01145, LINC01569, LINC01775, LINC02028, LINC02901, LINC02983, LNCOC1, LOC100652758, LOC105369885, LOC105372480, LOC124900275, LOC124903629, LOC124904154, LRP5L, LRRC14, LRRC37A3, LRRC8B, LSM14B,
LTBP4, LUC7L2, LURAP1L-AS1, MAF1, MAFF, MAGT1, MALAT1, MALL, MAML3, MAN1A2, MAP2K3, MAP3K5, MARF1, MARK2, MARK4, MBD6, MBLAC2, MCL1, MCM3AP, MDH1, MEMO1, MET, METTL15, MFF, MFF-DT,
MIDEAS, MIDN, MINPP1, MIR1302-3, MIR1538, MIR3143, MIR3190, MIR378D2HG, MIR4492, MIR4519, MIR4530, MIR4664, MIR4754, MIR5087, MIR5188, MIR5702, MIR616, MIR6821, MIR762HG, MIR7845, MIRLET7I, MIS12, MIX23, MKNK2, MLEC,
MNAT1, MPHOSPH9, MTAP, MTF2, MTHFD1L, MTRFR, MTUS1, MTUS1-DT, MYO1C, MYO6, MYOF, NDE1, NDRG1, NEAT1, NF2, NFAT5, NFIL3, NFS1, NOP56, NOTUM, NOXA1, NPHP4, NQO2, NQO2-AS1, NR1D2,
NR3C1, NR4A2, NRSN2-AS1, NT5M, NUDCD1, NUDT19, NXN, OGT, OIP5-AS1, OLMALINC, OSR2, OTOP2, OTUD7B, P4HB, PALD1, PAM, PAQR4, PARP2, PCK2, PCLAF, PCTP, PDE4B, PDF, PDHX, PDIA3,
PDIA6, PDP1, PDXK, PEX3, PFN1, PHIP, PICART1, PIM3, PITPNC1, PKM, PKMYT1, PLEC, PLEKHG1, PLEKHH3, PNPLA8, PNRC1, PNRC1-DT, POLDIP3, POLM, POLR3B, POLR3C, POLR3G, PPIB, PPM1D, PPP1R9B,
PPP3CA, PPP3CA-DT, PPP5D1P, PRDM4, PRKCE, PRKCZ, PRKCZ-DT, PRKG1-AS1, PRMT2IP, PRNP, PRSS22, PSAT1, PSCA, PTMA, PTPN14, PXN-AS1, PYCR1, QPCTL, RAB11FIP1, RAB11FIP2, RAB33B, RAB6A, RABGGTA, RAI1, RBCK1,
RBM39, RC3H2, RCC1, RCN1, RCOR1, RDX, REEP3, RESF1, REX1BD, REXO4, RHOB, RHOBTB3, RNF115, RNF141, RNF166, RNF43, RNU11, RNU5E-1, RNVU1-21, RNVU1-28, RNVU1-6, ROMO1, RP9P, RPL13, RPL13A,
RPL14, RPL3, RPLP0, RPLP1, RPPH1, RPS2, RPS20, RPS3, RPS5, RTN4, S100A10, S100A6, S100PBP, SARAF, SCAF8, SCO2, SCRIB, SEC61A1, SELENOK, SELENOS, SEMA3C, SEMA7A, SEPTIN10, SESN2, SET,
SETD5, SFR1, SGK3, SHARPIN, SHROOM3, SIL1, SIPA1L1, SLBP, SLC16A3, SLC20A1, SLC25A45, SLC33A1, SLC33A2, SLC35D2, SLC38A2, SLC39A14, SLC3A2, SLC52A2, SLC75A1, SLC7A11, SMAGP, SMARCD2, SMG8, SMIM14, SMIM14-DT,
SNHG1, SNHG12, SNHG19, SNHG29, SNHG5, SNORA16A, SNORA78, SNORD15A, SNORD25, SNORD26, SNORD27, SNORD43, SNORD49A, SNORD54, SNORD60, SNRPD2, SNX25, SNX9, SORBS3, SOWAHC, SOX9-AS1, SPAG9, SPATA1, SPATA2L, SPRED1,
SQSTM1, SRC, SREBF1, SREBF2, SRRM2, SRRM2-AS1, STARD4, STAU2, STC2, STIP1, STK40, STKLD1, STX18, STX18-AS1, SURF4, SVIL, SYDE2, SYVN1, TACO1, TBC1D14, TBC1D19, TBCCD1, TBL1XR1, TEAD1, TEFM,
TGS1, THAP5, THEM6, THUMPD3-AS1, TIMM44, TLK2, TMEM198, TMEM250, TMEM50B, TMEM68, TNFRSF12A, TOB2, TPT1, TRAF7, TRIB1, TRIM65, TRIM8, TRIOBP, TRIP4, TRMU, TSC22D1, TSEN15, TTC41P, TTI2, TUBA1C,
TUBB2A, TXNDC11, TXNRD1, UBC, UBE2D2, UBE2D4, UBE2S, UGDH, UGDH-AS1, URGCP, USH1G, USP22, USP32, USP36, VAPA, VCP, VEGFA, VEZT, VPS26C, VPS36, VRK2, WDPCP, WDR31, XBP1, XPOT,
YARS1, YBEY, YTHDC2, YWHAE, Y_RNA, Z93930.2, ZBTB1, ZBTB25, ZBTB37, ZBTB4, ZBTB45, ZBTB5, ZFAND5, ZFAND6, ZFP36, ZFP36L1, ZFP62, ZKSCAN2, ZMYM4, ZNF143, ZNF143-AS1, ZNF217, ZNF34, ZNF367, ZNF696,
ZNF827

Factor: ATXN7L3 (ataxin 7 like 3)
